Structure: P7.aaa
Species: Caenorhabditis elegans
Database: Alliance of Genome Resources curated wild-type expression
Description: post-embryonic cell of pedigree P7.aaa
Identifier: WBbt:0007262
Parent terms: is a post-embryonic cell

Genes expressed here (2):
- mab-5 (Homeobox protein mab-5): (Nematoda Life Stage, immunohistochemistry) PMID:8103754
- pag-3 (Zinc finger protein GFI1 homolog pag-3): (Nematoda Life Stage, immunohistochemistry) PMID:11923211; (Nematoda Life Stage, in situ reporter) PMID:9169852
